TG(20:0/20:5(5Z,8Z,11Z,14Z,17Z)/22:1(13Z))
Homo sapiens, Harmonizome dataset HMDB Metabolites of Enzymes

Link: http://www.hmdb.ca/metabolites/HMDB46162
Set type: metabolite
Association: protein-metabolite associations by manual literature curation
Measurement: association by literature curation

Genes (34):
- DGAT2 (diacylglycerol O-acyltransferase 2)
- CPT1A (carnitine palmitoyltransferase 1A)
- CEL (carboxyl ester lipase)
- PLB1 (phospholipase B1)
- PNLIP (pancreatic lipase)
- PNPLA3 (patatin like domain 3, 1-acylglycerol-3-phosphate O-acyltransferase)
- CD36 (CD36 molecule (CD36 blood group))
- LIPC (lipase C, hepatic type)
- P4HB (prolyl 4-hydroxylase subunit beta)
- APOA4 (apolipoprotein A4)
- MOGAT3 (monoacylglycerol O-acyltransferase 3)
- MGLL (monoglyceride lipase)
- APOB (apolipoprotein B)
- MTTP (microsomal triglyceride transfer protein)
- APOC3 (apolipoprotein C3)
- LIPE (lipase E, hormone sensitive type)
- PNPLA4 (patatin like domain 4, phospholipase and triacylglycerol lipase)
- LIPG (lipase G, endothelial type)
- PNLIPRP2 (pancreatic lipase related protein 2 (gene/pseudogene))
- CPT1B (carnitine palmitoyltransferase 1B)
- APOA5 (apolipoprotein A5)
- MOGAT1 (monoacylglycerol O-acyltransferase 1)
- APOA1 (apolipoprotein A1)
- DGAT1 (diacylglycerol O-acyltransferase 1)
- CES1 (carboxylesterase 1)
- PNLIPRP1 (pancreatic lipase related protein 1)
- CETP (cholesteryl ester transfer protein)
- LIPA (lipase A, lysosomal acid type)
- CPT2 (carnitine palmitoyltransferase 2)
- SLC27A1 (solute carrier family 27 member 1)
- LIPF (lipase F, gastric type)
- APOE (apolipoprotein E)
- MOGAT2 (monoacylglycerol O-acyltransferase 2)
- LPL (lipoprotein lipase)
